Disease: Increased drug resistance
Species: Homo sapiens
Database: DisGeNET, all sources
UMLS: C0521857
Class: Disease or Syndrome

Score below 0.1, mostly text-mined (47):
- NFE2L2 (NFE2 like bZIP transcription factor 2)
- PIK3CA (phosphatidylinositol-4,5-bisphosphate 3-kinase catalytic subunit alpha)
- PIK3CB (phosphatidylinositol-4,5-bisphosphate 3-kinase catalytic subunit beta)
- PIK3CD (phosphatidylinositol-4,5-bisphosphate 3-kinase catalytic subunit delta)
- PIK3CG (phosphatidylinositol-4,5-bisphosphate 3-kinase catalytic subunit gamma)
- PROM1 (prominin 1)
- AKT1 (AKT serine/threonine kinase 1)
- AREG (amphiregulin)
- BCL2 (BCL2 apoptosis regulator)
- BMI1 (BMI1 proto-oncogene, polycomb ring finger)
- BMP2 (bone morphogenetic protein 2)
- CTNNB1 (catenin beta 1)
- ERBB2 (erb-b2 receptor tyrosine kinase 2)
- ERCC1 (ERCC excision repair 1, endonuclease non-catalytic subunit)
- GSK3B (glycogen synthase kinase 3 beta)
- HSP90AA1 (heat shock protein 90 alpha family class A member 1)
- IL1B (interleukin 1 beta)
- KCNB1 (potassium voltage-gated channel subfamily B member 1)
- KRT8 (keratin 8)
- KRT19 (keratin 19)
- EPCAM (epithelial cell adhesion molecule)
- MCL1 (MCL1 apoptosis regulator, BCL2 family member)
- MDM4 (MDM4 regulator of p53)
- ABCC1 (ATP binding cassette subfamily C member 1 (ABCC1 blood group))
- MSH3 (mutS homolog 3)
- MYCN (MYCN proto-oncogene, bHLH transcription factor)
- ABCB1 (ATP binding cassette subfamily B member 1)
- SCN1A (sodium voltage-gated channel alpha subunit 1)
- SLC2A1 (solute carrier family 2 member 1)
- SRI (sorcin)
- UGCG (UDP-glucose ceramide glucosyltransferase)
- PDLIM7 (PDZ and LIM domain 7)
- ATG5 (autophagy related 5)
- MVP (major vault protein)
- ABCB6 (ATP binding cassette subfamily B member 6 (LAN blood group))
- IKZF1 (IKAROS family zinc finger 1)
- NES (nestin)
- TPX2 (TPX2 microtubule nucleation factor)
- TENM4 (teneurin transmembrane protein 4)
- DKK4 (dickkopf Wnt signaling pathway inhibitor 4)
- HMGN5 (high mobility group nucleosome binding domain 5)
- NUAK2 (NUAK family kinase 2)
- NACC1 (nucleus accumbens associated 1)
- LIN28B (lin-28 RNA binding posttranscriptional regulator B)
- MIR34A (microRNA 34a)
- MIR363 (microRNA 363)
- KRT8P3 (keratin 8 pseudogene 3)
